KMS34
Homo sapiens, Harmonizome dataset CCLE Cell Line Gene Expression Profiles

cell line derived from haematopoietic_and_lymphoid_tissue (Cancer Cell Line Encyclopedia)

Set type: cell line
Association: gene-cell line associations by differential expression of gene across cell lines
Measurement: gene expression by microarray

High expression (480):
LETM1, CLEC7A, CYLC2, ABRA, CD320, PRDM1, OXR1, SPCS1, SPATS2, CCDC86, UBE2NL, TMEM258, TUFM, LOC154872, LINC02877, LOC728743, ST8SIA2, MGC15705, LNP1, ZNF740, SLC25A20, ERICH1, PIM2, DPY19L2P3, TEX14,
AGK, GJA10, ZBTB38, ALG3, NAP1L2, OR1A2, EVI2A, OTUD6B, SRPRB, LOC100129104, GPR63, EHBP1L1, OR10A5, C3AR1, NDUFAF3, YAF2, LIME1, MDFIC, GLT8D1, KCNA3, GPR22, MIR17HG, PBXIP1, DCC, MORC1,
C1QB, MAGEB18, INTS10, SELENOT, DNAJC1, CDKN1B, ARID2, MAGEH1, CDK14, NDUFAF4, NSD2, INHBE, ANAPC5, POLR3B, RSPH4A, GOLM2, MAP3K19, TMEM109, NIPSNAP3B, UBA5, IGF1, IGKV4-1, POP5, NACA2, ABCD2,
CETN1, TAPBPL, THOC7, TMT1A, CDKN2C, PTP4A3, PUS7L, SHBG, LOC145845, STBD1, ASMTL-AS1, MRPS33, IFI27L1, FGFR3, IFNW1, RPH3A, OR10H3, MPPED2, SLC25A53, RAB27A, SACM1L, MZB1, ITGB7, UQCC6, DEPTOR,
KIAA1328, PRDM14, PET100, TENT5C, WDR64, LOC100505932, MFSD11, FLJ25758, CPSF4, HCRT, LOC100507562, FAABTP, IFNAR2, IL12RB1, KRT35, ALDH1L2, DEFB121, LOC100130992, FAM174C, TAP2, OTUD5, KLF15, QPCTL, LINC02912, EAF2,
ABHD14A, TPD52, DENND1B, PEBP1, LOC401442, ZBP1, FAM89B, ANKDD1A, NGLY1, C21orf91-OT1, USP29, OPALIN, B4GALT3, CNPY2, OMD, RNF187, KRTAP11-1, LOC100505549, ZC2HC1B, CHAC2, PDAP1, MAF, LOC340357, DESI1, IGKC,
SPATA24, COMMD3, PM20D1, CNTN5, INSIG1, SPCS3, DCAF13, LOC100506406, BUD23, PTTG3P, COL6A6, GPRC5D, ERGIC1, TGM4, ATXN8OS, LOC285740, PIRT, IGFLR1, IGHV2-5, CCDC163, POLR2J4, GGH, CHCHD7, ATF1, FGF4,
ANKRD19P, SLC9A9, FMC1, PIN1P1, TRAM1, ISCU, YBEY, DBF4, ERCC6L2-AS1, TAS2R13, FABP6, MTDH, TAAR9, OMG, ST6GALNAC4, ACER1, OAZ1, LARP4, RNF19A, GNAT2, ATP13A5, PPHLN1, RPN1, KCNA10, POLR1G,
OR2K2, ATP5MC1, PMS2P1, LINC01618, PGLYRP2, CCR1, TRAV10, TP53INP1, ZNF709, BTG2, FKBP11, MRPL48, KCNN3, LACTB2, CSN2, MCTS1, ALG10B, TOR3A, LOC100506207, FLJ31104, RASSF5, LOC648691, LOC100505716, CSAD, MEI1,
MANEA, LOC100128993, D21S2088E, SLC38A5, GLCCI1, LOC100507389, CUL1, UBALD2, SELPLG, NMRK1, TAS1R2, ANKRD53, MYDGF, LOC440704, RNF10, SECISBP2, CAV3, BMP6, CLIC2, IQCB1, RCCD1, ANKRD36BP2, NAV2-AS4, CSPP1, PAOX,
RP1L1, KIF21B, CDK6, UBE2J1, TMEM235, CHID1, KRTCAP2, SPDYE1, FER1L5, LOC286359, EIF2AK3, KRT37, CEP128, XRN1, NRG2, LINC00550, RNF122, NXPE4, HMGN5, CASP3, CLEC1A, MC5R, HDHD2, LOC400794, LSMEM2,
FOXP2, LOC339568, LGALS13, BANK1, HMCES, OXSM, PMVK, IL6R, AIFM1, SMIM19, DUSP22, CBARP, LAX1, SLAMF7, EMC7, HMGN4, CLPTM1L, SIGLEC7, SIGMAR1, POLR2J, PRKACG, ASB16, OR5P2, FAM169BP, SELENOK,
AIG1, OR3A3, DIPK2A, TXNDC11, C6orf52, KANSL2, ERMN, RORA, UBE2D4, CASP6, PINX1, RSL1D1, TIMM21, MINPP1, KIF21A, NKAIN3, NEAT1, LINC00208, CPO, POLR2K, H1-4, P2RX1, NTSR2, INSR, SETD6,
GPR62, XRCC2, AGA, HIGD1B, ATPAF1, CCDC39, LOC646762, HEATR9, ZNF407, GPR75, LOC730101, IGHE, UBE2V2, LOC100507424, KCNK4, FSHB, DPM3, KCNS2, NOM1, MYBPC2, TREX2, HLA-G, PIP4P2, TNFRSF17, TRAT1,
CFAP47, SLC5A5, STARD6, PDE3B, XBP1, C21orf91, CYP26A1, ANKRD12, SRGAP3-AS2, MARCHF10, HTR3C, SLC25A45, TSEN15, SERPINA12, APOBEC4, SELENOF, UQCRB, LOC100130100, GML, KRTAP4-5, SNHG4, NDNF, LOC100507530, BMAL1, DUSP28,
SNHG6, EIF2B1, ISL2, IKZF5, PRDX4, LOC100507537, PLCL2, DERL1, TXNDC15, FGF16, NDUFAF6, EGFEM1P, CLEC4A, ELMOD1, LEFTY2, SIDT1, OTC, FAM149A, GATC, RBM45, AMPD1, SMAD7, LOC100134368, PABPC3, UBE2E1,
CDYL, TXNL4A, SLC16A14, SND1-IT1, PYROXD1, TEX101, RINT1, PARM1, TLR9, SERP1, DNAAF1, THAP5, MKX, ST3GAL6, MYRF-AS1, MMP16, HBD, DMTF1, HEATR3, SHMT2, CHST12, BHLHE41, OR52D1, HMGB4, ENPP6,
PITPNC1, DNAJC27-AS1, BTG4, PLAGL2, HSD17B6, SPINK2, ATP5F1A, SCAMP5, ESR1, GPR6, STPG2, TOMM70, PLA2G15, LINC00163, TMEM140, OR7A10, CD28, CLDN20, SDHAF3, GHSR, LOC253573, LOC100505609, TAAR5, OVOL3, PROKR2,
ING3, CREG1, PLEKHA8P1, FRRS1L, OPN5, TRAV22, ZCCHC8, IGKV1D-8, PWWP2A, PABIR1, CIAO2A, TLE3, CCDC110, CMSS1, NHLRC4, POLE3, KRTAP9-3, TEX56P, CYTIP, GHITM, CCL18, MARCHF5, SLC13A1, OLAH, ANKRD16,
IL20, ZNF37A, MBNL1, FAM53C, SLFNL1

Low expression (220):
OSBPL8, ZDHHC17, CUL4A, FHIP2B, IL21, PIGH, SCRN3, SKI, ERCC3, TLE5, EHD1, SLC9A1, ATN1, PHF2, BRD3, ZBED8L, AEBP2, TRAPPC12, ATG14, CDK2AP1, PPME1, SNX8, ARB2A, ZNF12, STPG1,
NSUN4, E2F7, SLC30A9, FAAP20, MRFAP1L1, ZFYVE21, ATP6V1D, ZNF436, AHCYL1, NAT14, LINC02905, ERCC6L, LPGAT1, SELENOH, PACS2, ZBTB4, BRD3OS, MIB2, TBC1D9B, COQ6, MIER2, PTPN9, IFT22, FBXL18, ZNF410,
UVSSA, WIPI2, LAMB2, AKT1, EFHC1, SLC9D1, SPRED2, LEMD2, ECD, KIAA0232, KIAA0753, CRIPAK, FLNB, NENF, SANBR, GPR146, LYZ, ZNFX1, NSUN5, UBAC2, BTBD7, POGLUT2, SEPTIN9, NUB1, FAM220A,
PLCB3, GNA12, FAM53A, CFAP36, ZBTB40, IFT38, GNA11, NINJ1, PHF14, AGO4, SNAPC1, TUG1, ZNF112, MAEA, LOC100507316, ARHGAP35, DLST, TSPYL4, PHC2, KLHL22, CSTB, CABIN1, ZNF343, RCOR1, PACSIN2,
TSPAN17, ZNF283, ADD1, RTCB, SLC17A3, KIAA1191, AFF4, RBM7, ATP9A, GRAMD4, UGDH, TMEM44, B3GNT1, VEZF1, CPN2, PLCG1, SKIDA1, RNF216, ZFP41, SELENON, HARS2, CCL22, AGPAT2, LRRC41, PNMA1,
CPLX1, CENPB, PGF, MOB2, ABR, CRTC3, IFT88, LOC100128288, ATP6V1E1, VAMP2, PANK2, MRFAP1, WDFY2, PHLPP2, CLIP1, MAVS, NSMCE2, RAC1, METRN, MIDN, DNAL1, ZDHHC4, DCTN1, BLTP1, TADA2B,
NHSL3, GPRASP3, PELP1, TLCD3A, KDM1B, ESS2, ARHGEF10L, CSNK1G3, ACTR10, ASPSCR1, NEK6, ZMYM1, PAXX, ZYG11B, SFXN3, ARHGAP12, ZFHX2, ABCA2, RAB4A, SECTM1, DNAL4, DDHD2, TANGO2, C14orf119, MRPL41,
PIP5K1C, SERINC5, PEF1, AZGP1P1, SPHAR, ZNF239, ABCC1, BRAT1, UBTD2, GPR107, ZCCHC2, IFT172, MT1G, SDC4, DCTN4, MYL12B, THOC5, MGAT4B, SEMA4C, MEX3D, SLC29A4, AREL1, BIVM, SCCPDH, ZNF362,
UBE2Q2, PPP2CA, RNF19B, SHD, HMGXB4, LRRC37B, TOGARAM1, B4GALT5, PC, RBCK1, AP2A1, FCGRT, NDUFS5, ZNF77, SGPL1, MAPK1, PSMG3, PLD2, XRN2, VTI1B
